stomach
Homo sapiens, Harmonizome dataset GeneRIF Biological Term Annotations

A dilatation of the alimentary canal of a vertebrate communicating anteriorly with the esophagus and posteriorly with the duodenum. (BRENDA Tissue and Enzyme Source Ontology, BTO_0001307)

Set type: biological term
Association: gene-biological term associations from literature-supported statements describing functions of genes
Measurement: association by literature curation

Genes (170):
SHH THBS1 GPR151 KLF5 IL1B PRKCA FOXP3 FHIT MAP2K6 GSTT1 MUC1 GHRL MMP1 CCR5 VIL1 GSTM1 MYC DNMT1 HDC CASR CCK KRT7 TP53 APOC3 ERO1A
CDKN1B PTEN NAT1 EGF CD70 PRKN ELK1 APOC1 ESR2 ERCC5 MMP9 DDIT3 ADH1C GJA1 IGF1 CST3 TYMS WNT9A TPH1 CASP9 CXCR1 CFLAR MMP7 CYP1A2 S100A9
KIT BAK1 HES1 COL11A1 MTHFR GLP1R CTNNB1 WWOX GNAS ABCC4 AMACR DNASE1 CLEC3B CCND1 GAST ZFHX3 SALL4 VEGFC FPR1 SRF BCL2L1 MUC5AC MSH2 ADH1B CALCRL
LGALS3 HGF SNTA1 GKN3P BUB1 SLC6A4 RHOU H2AJ HTR4 CD44 TNFRSF17 MEST WFDC2 ALDH2 RAMP1 PCNA COL1A1 BRAF CYP2C19 OGG1 MARVELD2 TFF3 CA7 ERBB2 MLH1
POLR1H GJB1 TLR4 SMTN TFF2 MUC6 TACC1 PDLIM7 GUCY2C PSCA CASP3 KRAS ICAM1 IHH CCDC62 PROM1 HNF4A UGT1A CDX2 CYP2E1 TNFSF13 SDHB FADD NAT2 VSIG1
PTGS2 SNCA DPYD MKI67 TPSD1 VEGFA TNFRSF13B EGFR MAD1L1 LYPD6B CYLD SERPINE1 PAGE4 CDKN2A CRP IL18 KRT20 NFKB1 MIR421 HTR3A SOX2 CDH2 PIM3 RUNX3 CYP1A1
MDM2 NME1 POT1 GADD45G CDH1 CXCR3 KRT19 IL6 NOX1 BAX ABCB1 PGC PDGFRA TMEM97 TIMP3 COL10A1 AURKAIP1 HEPH CXCL8 CDX1
